Therapeutic Target Database, clinical trial target

Drugs by highest clinical status
Phase 2: TV-1102

Function: The alpha-V (ITGAV) integrins are receptors for vitronectin, cytotactin, fibronectin, fibrinogen, laminin, matrix metalloproteinase-2, osteopontin, osteomodulin, prothrombin, thrombospondin and vWF. They recognize the sequence R-G-D in a wide array of ligands. ITGAV:ITGB3 binds to fractalkine (CX3CL1) and may act as its coreceptor in CX3CR1-dependent fractalkine signaling. ITGAV:ITGB3 binds to NRG1 (via EGF domain) and this binding is essential for NRG1-ERBB signaling. ITGAV:ITGB3 binds to FGF1 and this binding is essential for FGF1 signaling. ITGAV:ITGB3 binds to FGF2 and this binding is essential for FGF2 signaling. ITGAV:ITGB3 binds to IGF1 and this binding is essential for IGF1 signaling. ITGAV:ITGB3 binds to IGF2 and this binding is essential for IGF2 signaling. ITGAV:ITGB3 binds to IL1B and this binding is essential for IL1B signaling. ITGAV:ITGB3 binds to PLA2G2A via a site (site 2) which is distinct from the classical ligand-binding site (site 1) and this induces integrin conformational changes and enhanced ligand binding to site 1. ITGAV:ITGB3 and ITGAV:ITGB6 act as a receptor for fibrillin-1 (FBN1) and mediate R-G-D-dependent cell adhesion to FBN1. Integrin alpha-V/beta-6 or alpha-V/beta-8 (ITGAV:ITGB6 or ITGAV:ITGB8) mediates R-G-D-dependent release of transforming growth factor beta-1 (TGF-beta-1) from regulatory Latency-associated peptide (LAP), thereby playing a key role in TGF-beta-1 activation.
Class: mRNA target
Synonyms: Vitronectin receptor subunit alpha (mRNA); Vitronectin receptor alpha subunit (mRNA); Vitronectin receptor (mRNA); VTNR (mRNA); VNRA (mRNA); MSK8 (mRNA); CD51 antigen (mRNA); CD51 (mRNA)
Gene: ITGAV
Target: ITGAV messenger RNA (ITGAV mRNA)
